GO term: mitochondrial NAD transmembrane transport
Species: Danio rerio
Database: Gene Ontology annotations
Description: The process in which NAD is transported across a mitochondrial membrane, into or out of the mitochondrion.
Identifier: GO:1990549
Parent terms: is a NAD transmembrane transport
Aspect: biological process
Evidence codes: IBA biological aspect of ancestor

Genes annotated directly (1):
- slc25a51b (solute carrier family 25 member 51b): involved in, IBA
